NAV2-AS5
Homo sapiens, Enrichr library lncHUB lncRNA Co-Expression

Set type: genes whose expression correlates most with the named gene across public RNA-seq samples
Resource: https://amp.pharm.mssm.edu/lnchub/

Genes (100):
CFAP54, SLC9C1, ANKRD36, C11orf65, BLID, TAS2R31, OR1L6, FER, PHC3, LRP2BP, ZNF460, RORA, VMP1, NOTCH2NLA, TAS2R4, RC3H1, SPINT4, VPS13C, DNAJB14, CHD9, TAS2R19, RO60, WFDC13, TAS2R30, ANKAR,
ZBTB37, SHPRH, UBN2, KMT2C, CCDC144A, MBD5, GPR82, SNX13, ZBTB20, KIAA0825, TAS2R46, SPATA6L, KRABD5, TYW5, MACF1, NFAT5, TNRC6B, INO80D, ZDHHC21, EXPH5, PBOV1, PURA, ANKRD36C, ZNF493, AGO3,
ZNF483, TAS2R13, OCLM, SPDYE5, ERCC6L2, RPS6KA3, TAS2R50, SPDYE1, BRWD1, GLIPR1L1, CHD2, ANKRD36B, ZNF484, ZC3H6, ANKRD61, USP45, SPATA31G1, WDR74, KCNRG, GCNT7, TRIM13, ELK4, GDAP2, VPS13A, MAP3K2,
SPMIP2, BAZ2B, CCDC7, HAPSTR1, ADAM20, DNAH11, MON2, ATXN1, ACTR3C, N4BP2L2, LPP, PLEKHA3, CDR1, BLTP1, POU5F2, CC2D2B, GPR52, OR10AD1, LIN7C, ATM, IL5, ZNF451, EVI5, BDP1, CPLANE1
